microRNA set: positive regulation of lipid biosynthetic process
Species: Homo sapiens
Database: miEAA, miRPathDB GO Biological process mature

microRNAs (11):
- hsa-miR-126-3p
- hsa-miR-130a-3p
- hsa-miR-199a-3p
- hsa-miR-199a-5p
- hsa-miR-19a-3p
- hsa-miR-206
- hsa-miR-22-3p
- hsa-miR-329-5p
- hsa-miR-422a
- hsa-miR-4666a-3p
- hsa-miR-6872-5p
